Organism: Homo sapiens
Source: Gene Ontology annotations
Aspect: molecular function
Evidence codes: EXP inferred from experiment; IBA biological aspect of ancestor; IDA direct assay; IEA electronic annotation; TAS traceable author statement

Genes annotated directly (1):
- IDS (iduronate 2-sulfatase): enables, IDA PMID:10838181; EXP PMID:11731225; TAS PMID:2122463; EXP PMID:28593992; 2 more

GO term: iduronate-2-sulfatase activity
Catalysis of the hydrolysis of the 2-sulfate groups of the L-iduronate 2-sulfate units of dermatan sulfate, heparan sulfate and heparin.
Identifier: GO:0004423
Synonyms: iduronate-2-sulphatase activity
Parent terms: is a sulfuric ester hydrolase activity
